microRNA set: positive regulation of cellular response to insulin stimulus
Species: Homo sapiens
Database: miEAA, miRPathDB GO Biological process mature

microRNAs (8):
hsa-miR-126-3p, hsa-miR-135a-5p, hsa-miR-138-5p, hsa-miR-200c-3p, hsa-miR-34a-5p, hsa-miR-429, hsa-miR-5587-3p, hsa-miR-6090
